GO term: interphase microtubule organizing center assembly
Species: Schizosaccharomyces pombe
Database: Gene Ontology annotations
Description: The aggregation, arrangement and bonding together of a set of components, including gamma-tubulin and other proteins, to form an interphase microtubule organizing center.
Identifier: GO:0031024
Synonyms: interphase microtubule organising center biosynthesis; interphase microtubule organising center formation; interphase microtubule organizing centre assembly
Parent terms: is a cellular component assembly; is a microtubule organizing center organization
Aspect: biological process
Evidence codes: IMP mutant phenotype

Genes annotated directly (2):
- mto2 (gamma tubulin complex linker Mto2): involved in, IMP PMID:15800064
- rsp1 (random septum position protein, DNAJ domain protein Rsp1): involved in, IMP PMID:15068790
